Leucine-rich repeat serine/threonine-protein kinase 2 messenger RNA (LRRK2 mRNA)
Therapeutic Target Database, clinical trial target

Gene: LRRK2
Synonyms: Dardarin (mRNA)
Class: mRNA target
EC number: EC 2.7.11.1; EC 3.6.5.-
Function: Serine/threonine-protein kinase which phosphorylates a broad range of proteins involved in multiple processes such as neuronal plasticity, innate immunity, autophagy, and vesicle trafficking (PubMed:20949042, PubMed:22012985, PubMed:26824392, PubMed:27830463, PubMed:29125462, PubMed:28720718, PubMed:29127255, PubMed:30398148, PubMed:29212815, PubMed:30635421, PubMed:21850687, PubMed:23395371, PubMed:17114044, PubMed:24687852, PubMed:26014385, PubMed:25201882). Is a key regulator of RAB GTPases by regulating the GTP/GDP exchange and interaction partners of RABs through phosphorylation (PubMed:26824392, PubMed:28720718, PubMed:29127255, PubMed:30398148, PubMed:29212815, PubMed:29125462, PubMed:30635421). Phosphorylates RAB3A, RAB3B, RAB3C, RAB3D, RAB5A, RAB5B, RAB5C, RAB8A, RAB8B, RAB10, RAB12, RAB35, and RAB43 (PubMed:26824392, PubMed:28720718, PubMed:29127255, PubMed:30398148, PubMed:29212815, PubMed:29125462, PubMed:30635421, PubMed:23395371). Regulates the RAB3IP-catalyzed GDP/GTP exchange for RAB8A through the phosphorylation of 'Thr-72' on RAB8A (PubMed:26824392). Inhibits the interaction between RAB8A and GDI1 and/or GDI2 by phosphorylating 'Thr-72' on RAB8A (PubMed:26824392). Regulates primary ciliogenesis through phosphorylation of RAB8A and RAB10, which promotes SHH signaling in the brain (PubMed:29125462, PubMed:30398148). Together with RAB29, plays a role in the retrograde trafficking pathway for recycling proteins, such as mannose-6-phosphate receptor (M6PR), between lysosomes and the Golgi apparatus in a retromer-dependent manner (PubMed:23395371). Regulates neuronal process morphology in the intact central nervous system (CNS) (PubMed:17114044). Plays a role in synaptic vesicle trafficking (PubMed:24687852). Plays an important role in recruiting SEC16A to endoplasmic reticulum exit sites (ERES) and in regulating ER to Golgi vesicle-mediated transport and ERES organization (PubMed:25201882). Positively regulates autophagy through a calcium-dependent activation of the CaMKK/AMPK signaling pathway (PubMed:22012985). The process involves activation of nicotinic acid adenine dinucleotide phosphate (NAADP) receptors, increase in lysosomal pH, and calcium release from lysosomes (PubMed:22012985). Phosphorylates PRDX3 (PubMed:21850687). By phosphorylating APP on 'Thr-743', which promotes the production and the nuclear translocation of the APP intracellular domain (AICD), regulates dopaminergic neuron apoptosis (PubMed:28720718). Acts as a positive regulator of innate immunity by mediating phosphorylation of RIPK2 downstream of NOD1 and NOD2, thereby enhancing RIPK2 activation (PubMed:27830463). Independent of its kinase activity, inhibits the proteasomal degradation of MAPT, thus promoting MAPT oligomerization and secretion (PubMed:26014385). In addition, has GTPase activity via its Roc domain which regulates LRRK2 kinase activity (PubMed:18230735, PubMed:26824392, PubMed:29125462, PubMed:28720718, PubMed:29212815). {ECO:0000269|PubMed:17114044, ECO:0000269|PubMed:18230735, ECO:0000269|PubMed:20949042, ECO:0000269|PubMed:21850687, ECO:0000269|PubMed:22012985, ECO:0000269|PubMed:23395371, ECO:0000269|PubMed:24687852, ECO:0000269|PubMed:25201882, ECO:0000269|PubMed:26014385, ECO:0000269|PubMed:26824392, ECO:0000269|PubMed:27830463, ECO:0000269|PubMed:28720718, ECO:0000269|PubMed:29125462, ECO:0000269|PubMed:29127255, ECO:0000269|PubMed:29212815, ECO:0000269|PubMed:30398148, ECO:0000269|PubMed:30635421}.

Drugs by highest clinical status
Phase 1: BIIB094
